ferrous iron transmembrane transporter activity
Pseudomonas aeruginosa PAO1, Gene Ontology annotations

Enables the transfer of ferrous iron (Fe(II) or Fe2+) ions from one side of a membrane to the other.

Identifier: GO:0015093
Parent terms: is a iron ion transmembrane transporter activity
Aspect: molecular function
Evidence codes: IBA biological aspect of ancestor; IEA electronic annotation

Genes annotated directly (3):
- PA3963 (transporter): enables, IBA
- PA4358 (ferrous iron transporter B): enables, IEA; IBA
- PA5248 (hypothetical protein): enables, IBA
